Organism: Homo sapiens
Source: miEAA, miRPathDB Reactome mature

microRNAs (83):
- hsa-miR-5572
- hsa-miR-152-3p
- hsa-miR-4643
- hsa-miR-6125
- hsa-miR-1238-5p
- hsa-miR-24-3p
- hsa-miR-6793-5p
- hsa-miR-4746-3p
- hsa-miR-139-5p
- hsa-miR-6782-3p
- hsa-miR-98-5p
- hsa-miR-299-5p
- hsa-miR-138-5p
- hsa-miR-148a-3p
- hsa-miR-4264
- hsa-miR-320b
- hsa-miR-101-3p
- hsa-miR-92a-3p
- hsa-miR-106a-5p
- hsa-miR-30c-5p
- hsa-miR-100-5p
- hsa-miR-20a-5p
- hsa-miR-6822-3p
- hsa-miR-92b-5p
- hsa-miR-15b-5p
- hsa-miR-5004-3p
- hsa-miR-93-5p
- hsa-miR-34a-5p
- hsa-miR-382-3p
- hsa-miR-2115-5p
- hsa-miR-491-3p
- hsa-miR-146a-3p
- hsa-miR-628-3p
- hsa-miR-200b-3p
- hsa-miR-615-3p
- hsa-miR-4766-5p
- hsa-miR-497-5p
- hsa-miR-330-3p
- hsa-miR-622
- hsa-miR-3940-5p
- hsa-miR-320c
- hsa-miR-3935
- hsa-miR-5010-3p
- hsa-miR-760
- hsa-miR-18a-5p
- hsa-miR-429
- hsa-miR-424-5p
- hsa-miR-4483
- hsa-miR-34c-5p
- hsa-miR-3654
- hsa-miR-16-5p
- hsa-miR-4507
- hsa-miR-195-5p
- hsa-miR-6802-5p
- hsa-miR-6766-5p
- hsa-miR-1293
- hsa-miR-652-3p
- hsa-miR-185-5p
- hsa-miR-325
- hsa-miR-6839-3p
- hsa-miR-23b-3p
- hsa-miR-92a-1-5p
- hsa-miR-6756-5p
- hsa-miR-8057
- hsa-miR-200c-3p
- hsa-miR-6745
- hsa-miR-4758-5p
- hsa-miR-935
- hsa-miR-629-5p
- hsa-miR-194-5p
- hsa-miR-9-3p
- hsa-miR-6748-5p
- hsa-miR-4776-5p
- hsa-miR-17-5p
- hsa-miR-543
- hsa-miR-363-5p
- hsa-miR-3619-3p
- hsa-miR-15a-5p
- hsa-miR-675-5p
- hsa-miR-5693
- hsa-miR-31-5p
- hsa-miR-9-5p
- hsa-miR-1276

microRNA set: Pre-NOTCH Transcription and Translation
